Organism: Homo sapiens
Source: Harmonizome dataset GO Biological Process Annotations 2015
Set type: biological process

Genes (10):
HDAC9, SHOX2, MYF5, HDAC5, FBXO22, BCL2, MYF6, MYOD1, MYOG, HDAC4

Gene list: regulation of skeletal muscle fiber development
Any process that modulates the frequency, rate or extent of skeletal muscle fiber development. Muscle fibers are formed by the maturation of myotubes. They can be classed as slow, intermediate/fast or fast. (Gene Ontology, GO_0048742)
Link: http://amigo.geneontology.org/amigo/term/GO:0048742
